# positive regulation of epithelial cell apoptotic process

Organism: Homo sapiens
Source: miEAA, miRPathDB GO Biological process mature

microRNAs (5):
- hsa-miR-135a-5p
- hsa-miR-155-5p
- hsa-miR-182-5p
- hsa-miR-223-3p
- hsa-miR-34a-5p
